GO term: tetrahydrofolate biosynthetic process
Species: Caenorhabditis elegans
Database: Gene Ontology annotations
Description: The chemical reactions and pathways resulting in the formation of tetrahydrofolate, 5,6,7,8-tetrahydrofolic acid, a folate derivative bearing additional hydrogens on the pterin group.
Identifier: GO:0046654
Synonyms: tetrahydrofolate anabolism; tetrahydrofolate biosynthesis; tetrahydrofolate formation; tetrahydrofolate synthesis
Parent terms: is a folic acid-containing compound biosynthetic process; is a tetrahydrofolate metabolic process
Child terms with annotated genes: tetrahydrofolate interconversion (5)
Aspect: biological process
Evidence codes: IBA biological aspect of ancestor; IEA electronic annotation

Genes annotated directly (2):
- cat-4 (GTP cyclohydrolase 1): involved in, IEA
- dhfr-1 (Putative dihydrofolate reductase): involved in, IEA; IBA

Further genes annotated to more specific terms (5):
- Y106G6E.4 (putative 5-formyltetrahydrofolate cyclo-ligase)
- dao-3 (C-1-tetrahydrofolate synthase, cytoplasmic)
- mel-32 (Serine hydroxymethyltransferase)
- mthf-1 (putative methylenetetrahydrofolate reductase (NADPH))
- K07E3.4 (formate--tetrahydrofolate ligase)
